Netherton syndrome
Homo sapiens, Orphanet rare diseases and associated genes

Netherton syndrome (NS) is a skin disorder characterized by congenital ichthyosiform erythroderma (CIE), a distinctive hair shaft defect (trichorrhexis invaginata; TI) and atopic manifestations.

Identifier: ORPHA:634
Parent terms: is a Autosomal ichthyosis syndrome with prominent hair abnormalities; is a Hyper-IgE syndrome

Associated genes (1):
- SPINK5 (serine peptidase inhibitor Kazal type 5): disease-causing germline mutation(s), PMID:10835624
